# autosomal recessive intellectual developmental disorder 51

Organism: Mus musculus
Source: Alliance of Genome Resources disease annotations
Evidence codes: IEA electronic annotation

An autosomal recessive intellectual developmental disorder that has material basis in homozygous mutation in the HNMT gene on chromosome 2q22.

Associated genes (1):
- Hnmt (histamine N-methyltransferase): implicated via orthology, IEA based on HNMT (Hsa)

Identifier: DOID:0081214
Synonyms: INTELLECTUAL DISABILITY, AUTOSOMAL RECESSIVE 51; Mental Retardation, Autosomal Recessive 51; MRT51
Parent terms: is a autosomal recessive intellectual developmental disorder
